Organism: Mus musculus
Source: miEAA, GO Annotations indirect mature

microRNAs (38):
- mmu-miR-10a-5p
- mmu-miR-124-3p
- mmu-miR-133a-3p
- mmu-miR-140-5p
- mmu-miR-145a-5p
- mmu-miR-149-5p
- mmu-miR-155-5p
- mmu-miR-15a-5p
- mmu-miR-17-5p
- mmu-miR-181a-5p
- mmu-miR-185-5p
- mmu-miR-1943-5p
- mmu-miR-1a-3p
- mmu-miR-206-3p
- mmu-miR-22-3p
- mmu-miR-223-3p
- mmu-miR-26a-5p
- mmu-miR-29a-3p
- mmu-miR-29b-3p
- mmu-miR-29c-3p
- mmu-miR-324-3p
- mmu-miR-335-3p
- mmu-miR-3473a
- mmu-miR-34b-5p
- mmu-miR-363-5p
- mmu-miR-425-5p
- mmu-miR-466d-5p
- mmu-miR-466i-5p
- mmu-miR-466k
- mmu-miR-466l-5p
- mmu-miR-501-5p
- mmu-miR-5107-5p
- mmu-miR-541-5p
- mmu-miR-590-3p
- mmu-miR-741-3p
- mmu-miR-882
- mmu-miR-883b-5p
- mmu-miR-9-5p

microRNA set: A band (GO:0031672)
